Organism: Schizosaccharomyces pombe
Source: PomBase single-locus phenotype annotations

Genes whose perturbation gives this phenotype (2):
- pmm1 (phosphomannomutase Pmm1): pmm1-1 (unknown, Not assayed or wild type, microscopy) PMID:11839792
- sec31 (COPII-coated vesicle-associated protein Sec31): sec31-1 (amino_acid_mutation, Not assayed or wild type, microscopy) PMID:11839792

Phenotype: normal nuclear export
A cellular process phenotype observed in the vegetative growth phase of the life cycle in which nuclear export is normal (i.e. indistinguishable from wild type). Nuclear export is the directed movement of any substance out of the nucleus; export of all substances or a specific substance may be affected.
Identifier: FYPO:0000509
Synonyms: normal nuclear export during vegetative growth
Parent terms: is a normal nucleocytoplasmic transport
